# positive regulation of synaptic transmission, dopaminergic

Organism: Macaca mulatta
Source: Gene Ontology annotations
Aspect: biological process
Evidence codes: IEA electronic annotation

Any process that activates, maintains or increases the frequency, rate or extent of dopaminergic synaptic transmission, the process of communication from a neuron to another neuron across a synapse using the neurotransmitter dopamine.

Genes annotated directly (2):
- ARRB2 (arrestin beta 2): involved in, IEA
- FLOT1 (flotillin 1): involved in, IEA

Identifier: GO:0032226
Synonyms: up regulation of synaptic transmission, dopaminergic; up-regulation of synaptic transmission, dopaminergic; upregulation of synaptic transmission, dopaminergic
Parent terms: is a regulation of synaptic transmission, dopaminergic; is a positive regulation of synaptic transmission
Regulates: positively regulates synaptic transmission, dopaminergic
